# Parkinsons disease

Organism: Homo sapiens
Source: PTMsigDB
Category: disease-associated sites curated by PhosphoSitePlus

Proteins with sites that go up (18):
- SARM1 (sterile alpha and TIR motif containing 1): S548 up; PMID 30333228
- YAP1 (Yes1 associated transcriptional regulator): S127 up; PMID 32929029
- SOD2 (superoxide dismutase 2): K68-ac up
- UNC5B (unc-5 netrin receptor B): T428 up; PMID 32929029
- PINK1 (PTEN induced kinase 1): T257 up; PMID 24962176
- WWOX (WW domain containing oxidoreductase): Y33 up; PMID 18371080
- PRDX2 (peroxiredoxin 2): T89 up; PMID 17610816
- APP (amyloid beta precursor protein): T743 up; PMID 34983390
- YWHAQ (tyrosine 3-monooxygenase/tryptophan 5-monooxygenase activation protein theta): S232 up; PMID 25862939
- FYN (FYN proto-oncogene, Src family tyrosine kinase): Y420 up; PMID 33466666
- PPP2CA (protein phosphatase 2 catalytic subunit alpha): Y307 up; PMID 24395787
- P62988: S65 up
- DNM1L (dynamin 1L): T595 up; S616 up; PMID 23813973, 31308800
- PEBP1 (phosphatidylethanolamine binding protein 1): T42 up; PMID 25104559
- VRK3 (VRK serine/threonine kinase 3): S108 up; PMID 27346674
- MAPT (microtubule associated protein tau): K274-ac up; S199 up; S202 up; S262 up; T181 up; T205 up; T212 up; T231 up; S235 up; S396 up; S404 up; S422 up; S413 up; S356 up; S409 up; S238 up; PMID 34983390, 24073234, 8858002
- ZNF746 (zinc finger protein 746): Y137 up; PMID 34581802
- RAB10 (RAB10, member RAS oncogene family): T73 up; PMID 32601174

Proteins with sites that go down (9):
- AKT1 (AKT serine/threonine kinase 1): S473 down; PMID 19800394
- CRTC1 (CREB regulated transcription coactivator 1): S215 down; PMID 27903866
- GSK3B (glycogen synthase kinase 3 beta): Y216 down; S9 down; PMID 27609071
- NQO1 (NAD(P)H quinone dehydrogenase 1): T128 down; PMID 31358653
- PAK4 (p21 (RAC1) activated kinase 4): S474 down; PMID 34238765
- PARK7 (Parkinsonism associated deglycase): K130-sm down
- TH (tyrosine hydroxylase): S71 down; PMID 34238765
- VDAC1 (voltage dependent anion channel 1): K274-ub down
- YWHAZ (tyrosine 3-monooxygenase/tryptophan 5-monooxygenase activation protein zeta): S58 down; PMID 25862939

Proteins with sites that go both ways (3):
- LRRK2 (leucine rich repeat kinase 2): S1292 up; S935 down; PMID 25009464, 34144124, 32601174, 34983390
- PRKN (parkin RBR E3 ubiquitin protein ligase): Y143 up; S65 up; S131 down; PMID 20823226, 24962176, 17327227
- SNCA (synuclein alpha): Y39 up; K96-sm down; K102-sm down; S129 down; PMID 27348587, 28636593, 12505616, 16847063, 11813001, 14579119 and 12 more
